Memory CD4+ T Cell Peripheral Blood Human
Homo sapiens, Enrichr library CellMarker 2024

Set type: marker genes of a cell type
Resource: http://bio-bigdata.hrbmu.edu.cn/CellMarker/

Genes (13):
- CD69 (CD69 molecule)
- DPP4 (dipeptidyl peptidase 4)
- KLRB1 (killer cell lectin like receptor B1)
- IL7R (interleukin 7 receptor)
- CD4 (CD4 molecule)
- GZMK (granzyme K)
- CD3E (CD3 epsilon subunit of T-cell receptor complex)
- CD3D (CD3 delta subunit of T-cell receptor complex)
- CD27 (CD27 molecule)
- GPR183 (G protein-coupled receptor 183)
- CCR6 (C-C motif chemokine receptor 6)
- S100A4 (S100 calcium binding protein A4)
- CCR7 (C-C motif chemokine receptor 7)
